Organism: Danio rerio
Source: Gene Ontology annotations
Aspect: biological process
Evidence codes: IMP mutant phenotype

Genes annotated directly (10):
- cdh2 (cadherin 2, type 1, N-cadherin (neuronal)): acts upstream of or within, IMP PMID:17158919
- tbx1 (T-box transcription factor 1): acts upstream of or within, IMP PMID:12952905
- otogl (otogelin-like): acts upstream of or within, IMP PMID:23122586
- jag1b (jagged canonical Notch ligand 1b): acts upstream of or within, IMP PMID:17574823
- hnf1ba (HNF1 homeobox Ba): acts upstream of or within, IMP PMID:17137573
- lmx1bb (LIM homeobox transcription factor 1, beta b): acts upstream of or within, IMP PMID:17574823
- smo (smoothened, frizzled class receptor): acts upstream of or within, IMP PMID:17574823
- igf1ra (insulin like growth factor 1a receptor): acts upstream of or within, IMP PMID:16705083
- lmo4la (LIM domain only 4-like a): acts upstream of or within, IMP PMID:37510276
- igf1rb (insulin like growth factor 1b receptor): acts upstream of or within, IMP PMID:16705083

Further genes annotated to more specific terms (3):
cldn7b nbl1 psmc3

GO term: semicircular canal morphogenesis
The process in which the anatomical structures of the semicircular canals are generated and organized.
Identifier: GO:0048752
Synonyms: embryonic semicircular canal morphogenesis
Parent terms: is a tube morphogenesis; is a embryonic morphogenesis; part of inner ear morphogenesis; part of semicircular canal development
Child terms with annotated genes: semicircular canal formation (3)
